Organism: Homo sapiens
Source: Enrichr library Rummagene signatures
Set type: gene sets mined from supplementary tables of open-access papers
Resource: https://rummagene.com/

Labelled down (220):
A4GALT ABCB7 ABCB8 ABI2 ACMSD ADORA2B AKAP3 AKT1S1 ANAPC13 ANKMY1 ANXA13 AQP4 ARID1B ARL14 AXL B4GALT2 BCAP31 BICD2 BICDL2 BOK BRK1 BTN1A1 CACNA1B CAVIN3 CCDC134
CCDC88A CCDC9 CCN4 CCR1 CD36 CENPU CLCN5 CLSTN3 CNIH3 COG3 COG7 COMP CR2 CRB3 CYP2F1 CYP2F2P CYP39A1 CYP3A43 CYP3A5 DENND2A DHRS7B DLX6 DNASE1 DPP4 DYNC1I1
DYRK4 EHBP1L1 EIF4A3 EPOR ERCC4 ERG28 ESD FAABTP FAHD2A FAHD2B FAM20A FDFT1 FGF12 FIGN FRAT2 FTMT GCH1 GFRA3 GJA10 GLOD5 GM2A GPC6 GPHRA GPHRB GPR15LG
GPR171 GRIA3 GUCY1A2 GUCY2F GYPA GYPB GYPE HERPUD1 HLA-DQA1 HLA-DQA2 HMG20B HMGB3 HOMER1 HS3ST3B1 HTR1D HYAL3 HYAL4 IFT52 IL2RG INCENP IRAG2 ITGAX JPH1 JPT1 KBTBD12
KCNJ6 KDM4B KLF5 KLRC1 KLRC4 KREMEN1 LIPC LRRC40 LRRC8E LRRTM2 LRTOMT MAFF MAGT1 MBOAT2 MBOAT4 MEIS3 MEIS3P1 MEIS3P2 METRNL MMP20 MPC1 MRPS28 MRPS9 MTCH2 MUC13
MXRA7 MYF6 MYO1F NDUFAF1 NEB NELFCD NLRP12 NTPCR NXPH2 ODAD1 OR10C1 OR1A1 OR1A2 OR1E1 OR1E3 OR2B6 OR5K1 OR5K2 OR7D4 PAN2 PCDH17 PDE2A PDE6B PGAM5 PGAP3
PIM1 PLAAT3 PLEKHG3 PNN POLR2G PPAN PPAN-P2RY11 PPP2R2B PSMD10 QDPR QRFP RAB13 RAB38 RAB5IF REXO1 RNF167 S100A5 SACK1G SDC1 SEC14L2 SFXN1 SFXN2 SHISA2 SHISA7 SHOC1
SIPA1 SLC10A7 SLC14A2 SLC15A5 SLC22A4 SLC38A6 SLC39A9 SLC67A1 SLC6A13 SNRPE SRP19 STARD10 STPG2 SULT2B1 SYT1 TCAIM TMBIM6 TMCO1 TMEFF2 TMEM141 TMEM168 TMEM205 TNFRSF19 TOMT TPMT
TRAP1 TRIB1 TRPV2 TSPAN32 TSPO TTC28 TXN UBE2G2 UBR7 UCN3 ULBP1 ULBP2 ULBP3 USP35 VSIG10L WDR24 XKR9 ZKSCAN1 ZNF322 ZNF384

Gene list: PMC4641376-12864 2015 2188 MOESM11 ESM.xls-R4 1 SPC Down GSE38642-Devg
Study: PMC4641376, GSE38642
